GO term: L-glutamate catabolic process
Species: Escherichia coli K-12
Database: Gene Ontology annotations
Description: The chemical reactions and pathways resulting in the breakdown of L-glutamate.
Identifier: GO:0006538
Synonyms: glutamate breakdown; glutamate catabolism; glutamate degradation; glutamic acid catabolic process; glutamic acid catabolism
Parent terms: is a glutamate metabolic process; is a amino acid catabolic process; is a dicarboxylic acid catabolic process; is a proteinogenic amino acid catabolic process
Aspect: biological process
Evidence codes: IBA biological aspect of ancestor; IMP mutant phenotype

Genes annotated directly (3):
- aspA (aspartate ammonia-lyase): involved in, IMP PMID:4888774
- gadA (glutamate decarboxylase A): involved in, IBA
- gadB (glutamate decarboxylase B): involved in, IBA
